Gata2 (GATA binding protein 2) (part 2 of 4)
Mus musculus, UniBind robust binding sites

Method: ChIP-seq peaks with a well-placed motif match, within 1000 bases of a transcription start site; from most of the collection's experiments

Genes with a site, most supported first, continued:
Tspan9, Foxm1, Rhno1, Clec9a, Gm45063, Smim10l1, Gm19434, ENSMUSG00000107734, St8sia1, Stk38l, Mrps35, Tfpt, Prpf31, Tnnt1, Zfp628, Zfp524, Fiz1, Gm44973, Zbtb45, Mir3100, Rtn2, Clptm1, Nectin2, Gm16184, Pvr,
ENSMUSG00000090075, Zfp112, Zfp94, Arhgef1, B3gnt8, Bckdha, Exosc5, Cyp2s1, Gm46015, Map3k10, Zfp607b, Gmfg, Samd4b, Pak4, Sirt2, Nfkbib, Ggn, Zfp27, Mir7668, Zfp146, Gm5113, Syne4, E130208F15Rik, Rbm42, Tmem147,
Tmem147os, Gpatch1, Zfp507, E130304I02Rik, Zfp939, ENSMUSG00000046372, A230077H06Rik, AW146154, Gm20449, 2610021A01Rik, Zfp141, Etfb, Etfbl, Zfp175, Gm44818, 1700028J19Rik, 2410002F23Rik, Gm28496, Atf5, ENSMUSG00000074141, Nup62, Rras, Rcn3, Gm45669, Rps11,
Kash5, Sack1e, ENSMUSG00000003271, Lmtk3, Tsg101, E2f8, E030018B13Rik, Klf13, Gm32633, Nsmce3, Tjp1, Gm44752, Gm44753, ENSMUSG00000109039, Gm39027, Gm44688, 1700011C11Rik, 4930429H19Rik, Gm44645, ENSMUSG00000091890, ENSMUSG00000069196, Det1, ENSMUSG00000108791, Gm44951, Vps33b,
Iqgap1, Ramac, Gm44860, Picalm, 2310010J17Rik, Ccdc89, Tenm4, Kctd14, Tsku, Gm15635, Slco2b1, Xrra1, Spcs2, Gm37716, ENSMUSG00000099137, Gm45209, Folr1, Stim1, Trim68, Trim12c, Mrpl17, Cyb5r2, Irag1, Gm45355, Rras2,
Sox6, Syt17, Tmc7, Eef2k, Ubfd1, Ears2, Kdm8, Mapk3, Cdipt, Cdiptos, Maz, Mylpf, Tbc1d10b, Zfp764l1, Zfp629, Armc5, Zfp696, Rusf1, Sec23ip, Gm44672, Lhpp, Fgfr2, Ctbp2, Ptpre, Stk32c,
Nlrp6, Ifitm2, Gm45717, Ptdss2, Rnh1, Irf7, Slc25a22, Cd81, R74862, Kcnq1ot1, Tnfrsf23, Gm16180, Arhgef18, Ctxn1, Ccl25, Elavl1, Cers4, Gm44516, Lig4, Angpt2, Ank1, Zmat4, Gm45413, ENSMUSG00000109603, Eif4ebp1,
Nrg1, Ubxn8, Leprotl1, Gm45625, Ppp1r3b, Gm45469, Sorbs2, Aadat, Mfap3l, Tmem192, Gm45242, Zfp869, Lpar2, Crtc1, Klhl26, Uba52, Isyna1, Ccdc124, Babam1, Abhd8, Hsh2d, ENSMUSG00000083922, Calr3, ENSMUSG00000094041, Med26,
Arhgap10, ENSMUSG00000097882, Tmem184c, Ednra, Gm2253, Hhip, Inpp4b, Gm18001, Dnajb1, Ddx39a, Mri1, Gadd45gip1, Gcdh, Klf1, ENSMUSG00000092826, Rnaseh2a, Hook2, Best2, Cnep1r1, Sall1, Gm6658, Gm45662, Rpgrip1l, Fto, Amfr,
Nudt21, Ogfod1, Mt1, Gm45804, Gm15890, Arl2bp, Got2, Pdp2, E2f4, Gm38042, Pkd1l3, Atxn1l, Cmtr2, Glg1, Cmip, Cotl1, Banp, Gm27011, Zc3h18, Cyba, Gm26497, Fanca, Gm38092, Afg3l1, Cog2,
Gm31718, Birc3, Sesn3, Endod1, Slc44a2, Gm39302, Qtrt1, Gm16853, Tmed1, Dock6, Zfp872, Rp9, Bbs9, Prdm10, Gm18820, Ei24, Fez1, Tmem218, Panx3, Or8b3b, Gm48710, Tlcd5, D630033O11Rik, C2cd2l, Gm47197,
Ttc12, Plet1, Dixdc1, Alg9, Crabp1, Lingo1, Snupn, Neil1, Mpi, Scamp2, Celf6, ENSMUSG00000111180, Rplp1, Map2k1, Rab11a, Plekho2, Oaz2, Anxa2, Gm36948, Nedd4, Rsl24d1, Lrrc1, Slc17a5, Cdc50a, 4930429F24Rik,
Filip1, Gm37307, Ttk, 4930554C24Rik, Cyb5r4, Gm47620, C430002N11Rik, Slc25a36, Gm37962, Uba5, Acad11, Rbm5, Traip, Apeh, Gpx1, Gm37401, Lrrfip2, Rbms3, Gm17396, Cmc1, Gm17399, Gm45897, ENSMUSG00000111639, Eif1b, D830035M03Rik,
Ulk4, ENSMUSG00000110863, Tcaim, Lars2, Lztfl1, Plp2, Praf2, Hdac6, Gm14799, Wdr13, Ebp, Mid1ip1, Ddx3x, Gm14636, Uxt, A230072C01Rik, Dock11, Slc25a5, Rpl39, Upf3b, Ndufa1, Rnf113a1, Xpnpep2, Hprt1, Arhgef6,
Aff2, Zfp185, Pdzd4, Rpl10, ENSMUSG00000015290, F8, Fundc2, Pola1, Gspt2, Spin4, Arhgef9, Mir223hg, Yipf6, Snx12, Foxo4, Gjb1, Rps4x, Rlim, Cysltr1, P2ry10, Chmp1b2, Tent5d, 2810403D21Rik, Hdx, Diaph2,
Gla, Hnrnph2, Armcx1, Tsc22d3, Phf8, Ribc1, Smc1a, Tspyl2, Ubqln2, Tmsb4x, Arhgap6, Sox17, Gm37587, Rgs20, Oprk1, Rb1cc1, ENSMUSG00000090031, Gm37225, ENSMUSG00000097797, Tcf24, Gm15603, Gm24075, Tram2, Kcnq5, Tubb4b-ps2,
Gm10222, Gm28439, Gm28437, Gm28438, Ptp4a1, ENSMUSG00000099796, Gm5266, ENSMUSG00000100280, Gm38049, ENSMUSG00000102202, Cnnm4, Mrpl30, Mitd1, ENSMUSG00000103531, Lonrf2, Rfx8, Gm37347, Gpr45, ENSMUSG00000100701, Gm18303, Slc40a1, Slc39a10, Nab1, Gm37242, Akap19,
Gm37863, Hspd1, Kctd18, ENSMUSG00000089822, Orc2, Gm15834, Capstert, Mpp4, Als2, Fzd7, Ica1l, Abi2, Gm37039, Gm28981, Pth2r, ENSMUSG00000093956, Arpc2, Rnf25, Stk36, Ttll4, Fev, Cryba2, Acsl3, Utp14b, Gm24160,
Gm37262, Trip12, Fbxo36, Gm45908, Nppc, Atg16l1, Gm15373, Gm15371, Dnajb3, Ugt1a1, Hjurp, Cops8, ENSMUSG00000103978, Mlph, Lrrfip1, Ramp1, Espnl, Gm17090, ENSMUSG00000100253, Gm28382, Or9s14, Gpc1, ENSMUSG00000101995, Septin2, Sept2,
Farp2, Serpinb5, Gm22159, Cdh7, Gm18182, C1ql2, Marco, Rab3gap1, Dars1, Mapkapk2, Rassf5, Avpr1b, Slc41a1, Tmem81, Ppp1r15b, Gm1627, ENSMUSG00000101955, Gpr25, Gm26781, Camsap2, Gm37799, 2310009B15Rik, Dennd1b, Gm37045, Gm18553,
Gm34816, Cfh, Uchl5, Ro60, Gm25663, Gm29170, Rgs2, Rgs13, Gm29022, ENSMUSG00000101457, Pla2g4a, Ptgs2, Ptgs2os, Niban1, Edem3, 2810414N06Rik, Colgalt2, ENSMUSG00000100702, ENSMUSG00000079138, C230024C17Rik, Rnasel, Acbd6, Cryzl2, Cacybp, 4933417C20Rik,
Gm36975, Tnfsf4, ENSMUSG00000040323, Nme7, Blzf1, Xcl1, ENSMUSG00000105249, Gm16565, Cd247, Gm37469, Ildr2, Uck2, ENSMUSG00000102909, Tmco1, ENSMUSG00000088246, Pbx1, Gm37839, Uap1, Gm37748, Gm7299, ENSMUSG00000096547, ENSMUSG00000099119, Mpz, Sdhc, Pfdn2,
Nit1, Arhgap30, F11r, Alyref2, ENSMUSG00000091993, ENSMUSG00000094668, Cd48, ENSMUSG00000103083, Cd84, Igsf8, Slamf9, Tagln2, Ifi204, Coq8a, Stum, Wdr26, ENSMUSG00000089429, Gm5533, Gm17968, Trp53bp2, ENSMUSG00000073482, ENSMUSG00000102234, Capn2, Tlr5, Iars2,
Gm37785, Eprs1, ENSMUSG00000097261, Gm37491, D1Pas1, Gm37912, Ptpn14, Gm23153, ENSMUSG00000106474, ENSMUSG00000097845, Ints7, Dtl, Gm37349, Traf5, Gm26879, Utp25, Gm37334, Gm32250, Gm37132, Cr1l, Mthfd1l, Lrp11, Ppil4, Ginm1, Samd5,
Gm31904, Adgb, Utrn, Aig1, Txlnb, Nhsl1, Ifngr1, Slc35d3, Rps2-ps3, Hbs1l, Raet1e, H60b, ENSMUSG00000097012, ENSMUSG00000112397, Enpp3, Med23, ENSMUSG00000088978, ENSMUSG00000098898, Trmt11, Hint3, Tpd52l1, Gm15939, Rwdd1, Gm48045, Tspyl4,
Gm26564, Gm26341, Lama4, Gm16364, Traf3ip2, Rev3l, Gm25613, Gm31992, Cdc40, Gpr6, Zbtb24, 5730435O14Rik, ENSMUSG00000111131, ENSMUSG00000088165, Snx3, Ostm1, ENSMUSG00000111171, Pdss2, Popdc1, Gm47017, Ascc3, Gm49339, Lilrb4b, Lilrb4a, Gm23906,
Vgll2, Pla2g12b, Oit3, Mcu, ENSMUSG00000071280, Dnajb12, Gm48077, Macroh2a2, Tspan15, Stox1, Dnajc12, Arid5b, Gm24984, Gstt2, Slc5a4b, Mir678, Gm35721, Itgb2, Krtap10-30, Gm22871, Gm22394, Trpm2, Cfap410, Dnmt3l, Icosl,
Gm47976, ENSMUSG00000112433, Mir6909, Mier2, Bsg, Dazap1, Mir6911, Uqcr11, Adat3, Scamp4, Csnk1g2, Btbd2, Plekhj1, Sppl2b, Lsm7, Gng7, Map2k2, Matk, Cactin, Zfp873, AU041133, Hcfc2, Gm47560, Aldh1l2, Gm37908,
Tcp11l2, Bpifc, Gm48461, Gm48463, Gm48464, Gm16268, Dram1, Arl1, Gm4925, ENSMUSG00000076238, Gm3523, Cfap54, Gm17745, Usp44, Gm47708, ENSMUSG00000112316, Mir3966, Dusp6, Gm34921, Gm48085, Kitl, Gm35722, Gm47032, Rassf9, Gm25422,
Gm48205, Pawr, Csrp2, 4933440J02Rik, Glipr1l3, Tbc1d15, ENSMUSG00000112301, Cpsf6, Cpm, 4933411E08Rik, Gm34045, Gm38289, Gm48435, Gns, Srgap1, B4galnt1, Inhbc, Nxph4, ENSMUSG00000040195, Tac2, Zbtb39, Rdh1, Rdh16f1, Spryd4, Stat2,
Cnpy2, Coq10a, Myl6, Gm47540, Pla2g3, Tcn2, Sf3a1, Ccdc157, Tbc1d10a, Castor1, Osm, Gm11958, Zmiz2, Myo1g, Gm11978, Upp1, Gm16140, Gm12026, Rab1a, Sertad2, Peli1, Gm12042, Mir1933, B3gnt2, Fam161a,
ENSMUSG00000085665, Ahsa2, Sanbr, ENSMUSG00000032985, Fancl, Prorsd1, ENSMUSG00000085165, Cimip6, Asb3, Gpr75, Cpeb4, Gabrp, Gm12120, 4930469K13Rik, Dock2, C1qtnf2, 4930597A21Rik, Havcr2, Rack1, Gm25296, Ifi47, ENSMUSG00000082116, Or2y11, Ltc4s, Jade2,
Or2y6, Tcf7, Shroom1, Gm74490, Il4, Lyrm7, Ccdc69, Slc36a3os, Slc36a1os, Glra1, Lypd8, Zfp39, ENSMUSG00000086063, Zfp867, Or2w25, Nt5m, Mir6921, Mir6922, Gm12265, Dhrs7b, Kcnj12, Slc47a2, Lrrc75a, Mmgt2, Tvp23b,
Hs3st3a1, Shisa6, Gas7, Rcvrn, Borcs6, ENSMUSG00000072809, 9130213A22Rik, Chd3, Acap1, Xaf1, Spns2, Ankfy1, 1700016P03Rik, Mir22hg, Rilp, ENSMUSG00000085088, Ywhae, Rph3al, Nxn, Coro6, Gm10392, Nek8, Proca1, Supt6, Sdf2,
Aldoc, Nos2, Ksr1, Evi2b, ENSMUSG00000070354, Evi2a, Mir365-2, Utp6, Suz12, Rnf135, Psmd11, ENSMUSG00000109297, Cct6b, Zfp830, Rad51d, Slfn8, Slfn14, Rasl10b, Taf15, Heatr6, Ggnbp2, Chct1, Mir5110, ENSMUSG00000088091, Mir21a,
ENSMUSG00000098943, ENSMUSG00000105025, Dgke, Ca10, Nme1, Nme1-nme2, Luc7l3, Fam117a, Gm11521, ENSMUSG00000085578, 4833417C18Rik, B4galnt2, Hoxb9, Snx11, Nfe2l1, Copz2, Mir152, Prr15l, Gm11592, Fbxo47, Gm11630, Fbxl20, Stard3, 1700003D09Rik, Pgap3,
Grb7, Thra, Rapgefl1, Igfbp4, Krtap3-1, Krtap4-7, Gm11561, Eif1, Gm44544, Cavin1, Mlx, Retreg3, Tubg1, Vps25, LOC666331, ENSMUSG00000065944, Nags, ENSMUSG00000087339, Gm11627, Meioc, Eftud2, Dnaaf19, Kif18b, Spata32, Wnt9b,
Wnt3, Efcab3, Mettl2, ENSMUSG00000088259, Mrc2, Gm11706, ENSMUSG00000081103, Pitpnc1, Gm11716, Psmd12, Gm11722, Helz, ENSMUSG00000059706, ENSMUSG00000082544, Rgs9, Abca8b, ENSMUSG00000087259, Btf3-ps13, Fads6, Jpt1, Nup85, Mif4gd, Mir5621, Myo15b, H3f3b,
Rnf157, Mgat5b, Sec14l1, Gm34418, Tmc8, Chmp6, Gm11766, Cenpx, Lrrc45, Gm9077, Rab10os, Fam228a, Gm6682, Rhob, Pum2, Wdr35, Platr19, Gm19084, Trib2, ENSMUSG00000097580, Ntsr2, Ywhaq, Gm4419, ENSMUSG00000113669, Gm47713,
Rnf144a, Mir6538, Colec11, Gm20208, Gm18726, Sypl1, 4933406C10Rik, ENSMUSG00000105488, Gm48237, Ankmy2, Crppa, ENSMUSG00000091007, Gm24434, Gm15902, Gm24731, Dtd2, Nubpl, Gm47431, ENSMUSG00000064489, ENSMUSG00000064663, Npas3, Gm35818, Eapp, ENSMUSG00000096349, Insm2,
Ralgapa1, ENSMUSG00000046747, ENSMUSG00000092949, Nkx2-9, Prps1l3, Gm46329, Trappc6b, Fkbp3, Mdga2, Rps29, ENSMUSG00000099021, ENSMUSG00000105788, ENSMUSG00000106279, Klhdc1, Arf6, ENSMUSG00000052673, Gm3086, Nin, Gpr135, Trmt5, Cdc50b, Prkch, Gm39473, Max, Gphn,
Gm48226, Arg2, Rdh11, Rad51b, Zfyve26, Actn1, Gm47766, ENSMUSG00000112701, Galnt16, ENSMUSG00000097801, ENSMUSG00000112606, Susd6, Gm47941, S2bpcox16, Synj2bp, Gm17191, ENSMUSG00000091947, Med6, Rgs6, Dpf3, ENSMUSG00000113881, Numb, Rnf113a2, Ylpm1, Prox2,
Tmed10, Gm47819, ENSMUSG00000091942, Tmem63c, Ngb, Gm6566, Noxred1, Gm18827, Gtf2a1, Gm18621, Zc3h14, Ttc8, Gm47109, Efcab11, Gm10433, Gm48296, Gm40557, Gpr68, Gm20702, Cpsf2, Ndufb1, Slc24a4, Gm16339, Itpk1, Btbd7,
Asb2, Ifi27l2b, ENSMUSG00000090478, Serpina3g, Serpina3h, Atg2b, Gskip, Papola, Bcl11b, Slc25a29, ENSMUSG00000113306, Gm47188, Wdr20, Rcor1, Eif5, Gm19195, ENSMUSG00000092683, ENSMUSG00000092737, ENSMUSG00000092748, ENSMUSG00000104594, ENSMUSG00000102313, ENSMUSG00000102332, ENSMUSG00000104593, ENSMUSG00000105123, ENSMUSG00000094075,
Ighv1-82, Ighv1-84, Vipr2, ENSMUSG00000093765, Gm48620, Dync2i1, Ncapg2, D430020J02Rik, Ptprn2, ENSMUSG00000101814, Dnah11, Sp8, 2810429I04Rik, Asb13, Akr1c19, Pfkp, Gtpbp4, ENSMUSG00000113931, Gm30239, Ero1b, Gpr137b-ps, Gm18262, Mplkip, Sugct, Gm48776,
Yae1d1, Gm48778, Gm47721, ENSMUSG00000088989, Trim27, Zkscan3, Zkscan8, H2ac14-ps, ENSMUSG00000105238, H2bc14, H2bc15, H1f5, H4c17, Mir1983, H2bc12, H2ac12, ENSMUSG00000104608, H3c8, Hfe, H3c3, H3c1, Gm11343, Ripor2, E2f3, Uqcrfs1,
Irf4, A530084C06Rik, ENSMUSG00000087276, Foxc1, Serpinb9c, Gm25043, Serpinb6d, Nqo2, Gm47065, Gm47076, Eci3, Gm40910, Gm48763, Bloc1s5, Gm47400, ENSMUSG00000114300, Gm9979, Gm35160, ENSMUSG00000114662, Nedd9, ENSMUSG00000114585, Gfod1, Id4, A330033J07Rik, Ptpdc1,
Card19, Bicd2, Gm32834, Cks2, Cltb, Rnf44, Cdhr2, Nsd1, Mxd3, Dbn1, Caml, Gm28760, Gm22777, Klhl3, Naa35, 4930528D03Rik, Gm46419, ENSMUSG00000096212, ENSMUSG00000113626, Zfp808, Gm3604, ENSMUSG00000095876, ENSMUSG00000076246, Zfp935, ENSMUSG00000113473,
1700024I08Rik, Zfp367, Gm47513, Habp4, Cntnap3, Zfp456, Gm28041, Zfp874b, Zfp65, Zfp273, Mrpl36, Lpcat1, Ahrr, Gm23127, Arrdc3, ENSMUSG00000089827, ENSMUSG00000114554, Polr3g, Mblac2, Mir9-2, ENSMUSG00000102969, Hapln1, Gm22778, Ankrd34b, Zfyve16,
Serinc5, Tbca, Snora47, Aggf1, Gm50469, Gm47577, Ankra2, Utp15, Foxd1, Gm47550, ENSMUSG00000097828, ENSMUSG00000114282, Ocln, Cenph, Gm54655, Shisal2b, ENSMUSG00000114326, Htr1a, Elovl7, Mir1904, Plk2, Gm15288, Il6st, Il31ra, Slc38a9,
Gm47850, Plpp1, 4930544M13Rik, 4930467J12Rik, Isl1, Nim1k, ENSMUSG00000114369, Gm48437, ENSMUSG00000089785, Gm48857, Oxsm, Gm47794, Thrb, Kcnk5, Cfap70, Usp54, ENSMUSG00000099966, ENSMUSG00000114352, Gm47601, Kcnma1, Gm47907, Ppif, Gm18578, Cacna1d, Gm18681,
Stimate, Glt8d1, Spcs1, Sh3bp5, ENSMUSG00000097794, Slc18a3, Wdfy4, Mapk8, Gm24998, Bmpr1a, Gm17110, Gm49032, Gm24394, Ptgdr, Gm16976, Gnpnat1, Gm49123, Gm48917, Cgrrf1, ENSMUSG00000061510, Gm10371, Gm49132, Wdhd1, Socs4, Gm49150,
Ktn1, Gm49519, 4930572G02Rik, Otx2, Parp2, Rpph1, Rnase12, Gm26328, Or10g3b, Trav4-4-dv10, Traj15, Traj14, Oxa1l, Prmt5, Haus4, Ajuba, Pabpn1, ENSMUSG00000072492, Dcaf11, Emc9, Rnf31, Tm9sf1, Gm49747, Mdp1, Pspc1,
Gjb6, Eef1akmt1, 1700039M10Rik, ENSMUSG00000101797, ENSMUSG00000115627, Fam124a, ENSMUSG00000096402, Wdfy2, Mir8098, Gata4, Xkr6, Sox7, Mir124a-1, Mir3078, Pbk, Ccdc25, Bnip3l, Kctd9, Cdca2, Gm19216, Rhobtb2, Bin3, Reep4, Hr, Xpo7,
Gm49293, Esd, Erich6b, Gm48969, Kbtbd6, Elf1, Gm29800, Gm49061, 4930529K09Rik, Diaph3, Gm25495, Pcdh9, Bora, Mzt1, Fbxl3, Obi1, Gm6145, ENSMUSG00000115800, Trim52, Slitrk1, Gpc5, Gm23669, Dzip1, Uggt2, Gm16835,
Ipo5, Dock9, Gm49236, Ghr, Ttc33, ENSMUSG00000087532, ENSMUSG00000084024, Ptger4, Gm20957, Nup155, Nadk2, Spef2, Brix1, Rad1, ENSMUSG00000115151, Amacr, Gm49300, Nipal2, Kcns2, BC048602, Gm24771, ENSMUSG00000115040, Pabpc1, ENSMUSG00000093021, Gm41300,
Gm34529, Zfp706, Odf1, Gm8705, Gm49254, Gm41311, ENSMUSG00000115069, Gm24903, Gm25093, Rad21, Deptor, Mtbp, Mrpl13, Zhx2, Derl1, Washc5, Nsmce2, Gm23835, Tmem71, Ndrg1, ENSMUSG00000091412, Ptk2, Gm49066, Them6, Slurp1,
Ly6g2, Gm9568, Exosc4, Slc39a4, Kifc2, Pvalb, Tst, Mpst, C1qtnf6, Sh3bp1, Gm49510, Gm10865, Gm10863, Tmem184b, Csnk1e, Fam227a, Gtpbp1, Nptxr, Mgat3, Enthd1, Rbx1, L3mbtl2, Xrcc6, Desi1, Septin3,
Cyp2d22, Cyp2d26, Nfam1, Poldip3, Rnu12, Parvb, Ttc38, Gm49465, Tafa5, Brd1, Tubgcp6, Cimap1b, Syce3, Mapk8ip2, Tmem106c, Or8s2, Or8s8, Adcy6, Tuba1c, Prpf40b, ENSMUSG00000090062, Krt72, Krt76, ENSMUSG00000052414, Atf7,
Hoxc12, Hoxc11, ENSMUSG00000115819, ENSMUSG00000085048, Trap1, Vasn, Rogdi, Atf7ip2, ENSMUSG00000087384, Zc3h7a, ENSMUSG00000080790, Parn, Ifitm7, ENSMUSG00000098652, Cep20, ENSMUSG00000090808, Gm7748, Dnm1l, Ppil2, Mir130b, Mir301b, 2610318N02Rik, Hic2, Gm49573, Crkl,
Slc7a4, Ap2m1, Gm4462, ENSMUSG00000116922, ENSMUSG00000068487, Tra2b, ENSMUSG00000084511, Dnajb11, Tbccd1, Rfc4, ENSMUSG00000116733, Il1rap, Fgf12, Mb21d2, Gm49636, 9030404E10Rik, Tmem44, ENSMUSG00000087605, Gm49695, Ncbp2, Ncbp2as2, Pigx, Cep19, Muc20, Itgb5,
Sema5b, Slc49a4, Wdr5b, Iqcb1, Eaf2, Hgd, Arhgap31, Gm49734, Atp6v1a, Sidt1, Gtpbp8, Cd200r1, BC016579, Plcxd2, ENSMUSG00000022639, Cblb, Nfkbiz, Nit2, ENSMUSG00000097876, Cmss1, St3gal6, Arl6, 4930547E14Rik, Nsun3, Pros1,
Zfp654, Cggbp1, Hspa13, Gm22268, ENSMUSG00000102562, Adamts5, Gm49572, Rwdd2b, Bach1, Gm23994, Mis18a, Urb1, Olig1, Gm7856, Mir6367, Smim11, Erg, Itgb2l, ENSMUSG00000117000, Fam3b, Prdm15, ENSMUSG00000023795, Gm4829, Gm21926, Zdhhc14,
Snx9, Tulp4, ENSMUSG00000116868, Mpc1, Sft2d1, 4930506C21Rik, Gm49987, Gm49962, ENSMUSG00000085705, Dll1, Tbp, Psmb1, ENSMUSG00000116940, Gm5165, Gm50433, Zfp948, Zfp229, Zscan10, Prss41, Eci1, ENSMUSG00000080342, Rps2, Snora64, Snora78, ENSMUSG00000090101,
Ndufb10, Telo2, Percc1, Tpsab1, Stub1, Rgs11, Luc7l, ENSMUSG00000118107, Dusp1, Ergic1, Gm20468, Itpr3, Lemd2, Gm53009, ENSMUSG00000117575, Cmtr1, Zfand3, Abcg1, Pde9a, Pdxk-ps, Cyp4f15, Gm6452, Zfp799, Zfp763, Zfp101,
Adamts10, Pram1, Gm20442, Ier3, H2-T24, H2-T13, H2-T5, Gm20478, Crisp2, Cenpq, Mmut, Ankrd66, Slc25a27, Cyp39a1, Rcan2, Enpp5, Clic5, Supt3, Aars2, Nfkbie, Gm17080, Gm16172, Crip3, Slc22a7, AI661453,
Cimip3, Gm15556, ENSMUSG00000021545, A730006G06Rik, ENSMUSG00000118549, Gm9191, ENSMUSG00000117111, Rab5a, Adgre4, Zfp119b, Fsd1, Sh3gl1, Fem1a, Lonp1, Ndufa11, Vmac, Dennd1c, 4930405O22Rik, Fer, A930002H24Rik, Gm25344, Ndufv2, Rab12, ENSMUSG00000073374, Myl12a,
Gm49909, Gm24475, Memo1, Yipf4, Rasgrp3, Prkd3, Gm26957, Gm23125, Tmem178, Gm22386, ENSMUSG00000117611, ENSMUSG00000117431, Ppm1b, 1110020A21Rik, Ppp1r21, Nrxn1, Mettl4, 2700099C18Rik, Gm20939, Bambi, Map3k8, 4833419F23Rik, Mtpap, Zfp438, Mpp7,
Gm50055, Cetn1, Esco1, Riok3, Npc1, Zfp521, Aqp4, Gm15328, Gm22470, 1700001G01Rik, Klhl14, 4930426D05Rik, Nol4, Ino80c, Fhod3, ENSMUSG00000054745, Syt4, Sap130, ENSMUSG00000097363, Ercc3, Wdr36, Reep5, Nme5, Cdc25c, ENSMUSG00000097755,
Sil1, Gm50149, ENSMUSG00000062742, Dnajc18, Ube2d2a, Cd14, ENSMUSG00000102836, Slc25a2, Pcdhga5, Gm26672, Pcdhgc4, ENSMUSG00000099488, Gm15336, Prelid2, Lars1, Jakmip2, Gm26262, Tmed7, Eif1a, Sema6a, ENSMUSG00000086600, Ftmt, Gm50361, Isoc1, Arsi,
Csnk1a1, Ablim3, Adrb2, Gm9949, Htr4, Nars1, Gm50221, B430212C06Rik, Cidea, Psmg2, Cep76, Cep192, 4930549G23Rik, Mc5r, 4930546C10Rik, Ccdc68, Rab27b, 4930503L19Rik, Stard6, Elac1, BC031181, Gm50313, Hdhd2, Haus1, Pstpip2,
4931439C15Rik, Naa12, Txnl4a, Slc66a2, Kcng2, Gm50424, Galr1, Zfp516, Dipk1c, ENSMUSG00000089760, Gm6173, Gal, Ppp6r3, Pcx, Rce1, Dpp3, B4gat1, Gm50388, Tsga10ip, AI837181, Mus81, Gm31166, Kat5, Scyl1, Vps51,
Gm28374, Sac3d1, Gpha2, Nrxn2, Fkbp2, Nudt22, Trpt1, Macrod1, Plaat3, Slc3a2, Gm25855, Gm24452, Gm25894, ENSMUSG00000108414, Wdr74, Polr2g, Hnrnpul2, Mta2, Eef1g, Incenp, Fads3, ENSMUSG00000117700, Mir6993, Sdhaf2, Cpsf7,
Prpf19, Pfpl, Gm15962, Gm50348, Prune2, Trpm6, Gm3443, Gm22506, Fxn, Dock8, Gm34432, Jak2, Dkk1, Cstf2t, Prkg1, Sgms1, Atad1, Ch25h, Gm26902, Ifit1, Ifit1bl2, Htr7, 1700122C19Rik, Noc3l, Aldh18a1,
Entpd1, Gm46644, R3hcc1l, Hps1, Entpd7, Scd2, Hif1an, Kazald1, Lbx1, ENSMUSG00000100417, Gm29594, Oga, Nfkb2, Actr1a, Sufu, Borcs7, Pdcd11, Atp5mk, Calhm1, Neurl1a, Gm19557, Stn1, Gm50281, Sorcs3, Gm30381,
ENSMUSG00000118369, Gm10197, Gm50393, Dusp5, Acsl5, Tcf7l2, ENSMUSG00000099746, Atrnl1, Emx2os, ENSMUSG00000091378, Prlhr, Nanos1, Dennd10, Csf2ra, Cdnf, Msantd7, Hspa14, Fam107b, Gata3, C1ql3, Commd3, Spag6, ENSMUSG00000085353, Spopl, Psd4,
Rnf224, Rnf208, Paxx, Bmyc, Lhx3, Gm27196, Snapc4, Egfl7, ENSMUSG00000082951, Med22, Rpl7a, Gm22879, Gm23969, AA645442, Ralgds, Ddx31, Gtf3c4, Prrt1b, Slc27a4, Cercam, Zdhhc12, Miga2, Crat, Ptpa, 9330198N18Rik,
Tor1b, BC005624, Usp20, Exosc2, Golga2, Niban2, Gm13523, Lrsam1, Rpl12, ENSMUSG00000085087, Gm13537, Gsn, Gltd3, Mir181a-2, Scai, Arhgap15, Epc2, 1700057H21Rik, Gm13522, Kcnj3, Nr4a2, Acvr1, Lrp2, Bbs5, Ubr3,
Gm13633, Cdca7, Sp9, Hoxd3, Gm13652, Osbpl6, Ccdc141, Itprid2, Frzb, Gm25420, Zfp804a, Zswim2, ENSMUSG00000099206, Timm10, Or4c122, Or4c58, Kbtbd4, Ndufs3, Arhgap1, Zfp408, Harbi1, Atg13, ENSMUSG00000075036, Slc35c1, Chst1,
Ext2, Alkbh3, Mir129-2, Mir129b, Api5, Rag1, 4931422A03Rik, Gm13870, Platr14, Gm13885, Cstf3, Rcn1, 4930527A07Rik, Emc4, Ryr3, Dph6, Gm13972, Meis2, Pak6, Chst14, Rad51, Ino80, Gm25857, Itpka, Ltk,
Mir7665, Ehd4, Zfp106, Cdan1, Mfap1b, B2m, Duox2, Shf, Fbn1, Atp8b4, Slc27a2, Hdc, Ap4e1, Ncaph, Ciao1, Tmem127, Adra2b, Fahd2a, Gm14009, Chchd5, Gm24665, Nop56, Snord110, Ubox5, Fastkd5,
Slc4a11, ENSMUSG00000084694, Adam33, Spef1, ENSMUSG00000086831, Gm14282, Lamr1-ps1, Slc23a2, Gm14051, Plcb4, Pak5, ENSMUSG00000085640, ENSMUSG00000084837, Kat14, Pet117, Sec23b, Dtd1, ENSMUSG00000088213, Gm11759, Crnkl1, Cfap61, Gzf1, Cstdc2, Pygb, Gins1,
Sdcbp2, Snph, Gm14159, Slc52a3, Defb36, Defb25, Id1, Nol4l, Dnmt3c, Snta1, Pxmp4, Ahcy, ENSMUSG00000109877, Pigu, Mir695, Ncoa6, Procr, Mmp24os1, Ergic3, 6430550D23Rik, Aar2, Sla2, Ndrg3, Gm23925, Mir3474,
Dhx35, Mafb, Gm14221, Mir7003, Tox2, Kcns1, Rbpjl, Pigt, Prex1, Mocs3, Dpm1, ENSMUSG00000093752, Nfatc2, Gm14260, Cyp24a1, Vapb, Npepl1, Gm14616, Gm17180, Mrgbp, Ogfr, Tcfl5, Mir124a-3, ENSMUSG00000098051, Stmn3,
Prpf6, Rgs19, Oprl1, Gm37801, 2700069I18Rik, Gm6236, Bhlhe22, Mtfr1, Pde7a, Crh, ENSMUSG00000048106, Gm31466, Gm37640, ENSMUSG00000106584, Bbs7, Spry1, Gm42922, Gm43820, ENSMUSG00000077728, ENSMUSG00000105359, Gm7815, Slc25a31, ENSMUSG00000037910, Slc7a11, Gm24503,
ENSMUSG00000104166, ENSMUSG00000103284, Foxo1, Gm20402, Gm42899, Trpc4, Gm42608, Rnf13, P2ry12, Sucnr1, Gm37589, P2ry1, ENSMUSG00000102564, Arhgef26, Miso1, Slc33a1, Kcnab1, Tiparp, 4931440P22Rik, Gm38233, Lekr1, Shox2, Rsrc1, Gfm1, Gm18428,
Gask1b, ENSMUSG00000102191, Npy2r, Gm10710, Dchs2, Gm24472, Etv3, ENSMUSG00000092876, Mir3093, Mir9-1, Rhbg, Cct3, Tsacc, Glmp, Bglap3, Mir1905, Rit1, Ash1l, Dap3, Gm24403, Clk2, Dcst1, Pygo2, Gm24046, ENSMUSG00000105082,
Rps27, Gm16048, S100a13, S100a1, S100a3, Loricrin, S100a11, Gm16561, Gm43401, Tdrkh, ENSMUSG00000097515, Gm42463, Snx27, Cgn, ENSMUSG00000084058, Pogz, Lysmd1, Scnm1, Tars2, ENSMUSG00000106640, Sf3b4, ENSMUSG00000097204, Sv2a, H3c15, Gm20632,
ENSMUSG00000095701, Polr3gl, Fmo5, Igsf3, Tspan2, Tspan2os, Nras, Dennd2c, Gm42702, Gm43581, Kcnd3, ENSMUSG00000050179, Alx3, Gm12499, Cyb561d1, ENSMUSG00000083462, Psrc1, Gm12522, ENSMUSG00000088185, Taf13, Ntng1, Rnpc3, Dph5, A930005H10Rik, Cdc14a,
Frrs1, Abcd3, Arhgap29, Gm9361, ENSMUSG00000106376, Arln, 4933405D12Rik, Usp53, Arsj, Camk2d, C230031I18Rik, Tifa, Gm43697, Rpl34, Gm42997, ENSMUSG00000104859, Gm22322, Gm23196, ENSMUSG00000097911, Nfkb1, ENSMUSG00000105545, ENSMUSG00000065906, Gm25080, Gm43088, Gm15460,
ENSMUSG00000088932, Gm16559, Gbp3, Gtf2b, Pkn2, Gm43646, 4930519L02Rik, Sh3glb1, Clca3a1, Gm16215, Odf2l, Znhit6, Ctbs, ENSMUSG00000103334, Zzz3, 4930482G09Rik, Msh4, AI606473, Lhx8, Lrriq3, Fpgt, Ankrd13c, Depdc1a, Tmem68, Tgs1,
Rps20, Gm24016, Chchd7, Gm23860, Cfap418, ENSMUSG00000106355, Gm11827, Rbm12b1, Nbn, Usp45, ENSMUSG00000082876, Lyrm2, 4933421O10Rik, Ube2j1, Cfap206, Rigi, Ndufb6, Gm12391, B4galt1, Ube2r2, ENSMUSG00000065873, Sigmar1, Atosb, ENSMUSG00000096974, Sit1,
Fam221b, Tmem8b, Reck, ENSMUSG00000099252, ENSMUSG00000086211, Exosc3, Aldh1b1, ENSMUSG00000080816, Foxe1, ENSMUSG00000087383, ENSMUSG00000082242, Col15a1, Acnat1, Zfp189, Mrpl50, Smc2, Smc2os, Fktn, Gm22150, Tmem245, Frrs1l, Pakap, Gm12596, Rnf183, Ambp,
Orm3, Gm11751, Gm11221, Gm11224, Cntln, Hacd4, Gm13273, ENSMUSG00000107513, ENSMUSG00000087659, Gm12608, ENSMUSG00000098669, Dmrta1, Elavl2, Tek, Mysm1, ENSMUSG00000086251, Usp1, ENSMUSG00000092763, Alg6, Itgb3bp, Gm12801, Leprot, Gm24869, Gm53010, Dhcr24,
Acot11, ENSMUSG00000028612, Magoh, Podn, ENSMUSG00000083957, Txndc12, Btf3l4, Gm22497, Foxd2, Foxd2os, Mknk1, Gm12951, Prdx1, Tesk2, Eif2b3, ENSMUSG00000094405, Rnf220, ENSMUSG00000087228, Ccdc24, Slc2a1, Gm12898, Ccdc30, Rimkla, Ctps1, Zmpste24,
ENSMUSG00000064547, Cap1, Pabpc4, Mnmip1, 5730409E04Rik, AU040320, Ncdn, Gm24161, Gm25604, Zmym4, Smim12, Gm12947, Rbbp4, Zbtb8os, Gm12981, Atp5if1, Eya3, Ahdc1, Gpr3, Kdf1, Nr0b2, Zfp593, Pdik1l, Aunip, Mtfr1l,
Ldlrap1, ENSMUSG00000101493, Gm13010, Htr6, Arhgef10l, Atp13a2, Szrd1, Dnajc16, Fhad1, Gm22039, Gm13245, Lzic, Nmnat1, Phf13, Gm13096, Ski, ENSMUSG00000082429, Cdk11b, Gm16023, Ccnl2, Aurkaip1, Agrn, AW011738, Samd11, ENSMUSG00000092698,
Krit1, Ankib1, Gm23993, Fam185a, Ccdc146, Napepld, ENSMUSG00000105987, Hycc1, Gm55902, Gm43827, ENSMUSG00000086769, Fastk, Agap3, ENSMUSG00000104190, Mir671, Nub1, Rheb, ENSMUSG00000088842, Cnpy1, 9530036O11Rik, Rnf32, Gm43386, A230098N10Rik, Il6, Otof,
Cenpa, Tmem214, Gm43808, Gm9924, Yes1, Ywhah, Gm15936, Spon2, Gm43851, Fgfr3, ENSMUSG00000106896, Nelfa, Nat8l, 4930557J02Rik, Rnf4, Fam193a, Sh3bp2, ENSMUSG00000085166, Nop14, Grk4, Hgfac, Cfap184, Gm42507, Wfs1, Jakmip1,
ENSMUSG00000088707, Stk32b, Gm22779, Gm42555, Cd38, Slit2, Adgra3, Gm42460, 8030423F21Rik, Sel1l3, ENSMUSG00000077696, ENSMUSG00000106808, Gm42480, Arap2, Nwd2, ENSMUSG00000104868, C030018K13Rik, Wdr19, Ugdh, Rhoh, Rbm47, Gm26725, ENSMUSG00000106706, Bend4, ENSMUSG00000097840,
ENSMUSG00000106832, Shisa3, ENSMUSG00000106947, ENSMUSG00000093129, Nfxl1, Gm17207, Fryl, Cwh43, Gm15982, Scfd2, Gm7494, Gm19060, Rest, Stap1, Rufy3, Grsf1, Cox18, ENSMUSG00000106863, Gm43086, Shroom3, Mrpl1, Gm33370, Gm33100, Gm38413, Enoph1,
Gpat3, ENSMUSG00000087611, Thoc2l, Zfp326, Barhl2, Tgfbr3, Gfi1, ENSMUSG00000090030, Ube2d2b, Gm42518, ENSMUSG00000098393, Zfp932, ENSMUSG00000097863, Gm42595, ENSMUSG00000096238, Gm42778, Mir701, Gm42780, Gm43676, Tpst2, Coro1c, Oasl2, Unc119b, ENSMUSG00000090728, Tmem233,
Gm13838, Tesc, Gm42545, Gm26411, Tbx3, ENSMUSG00000080412, Ddx54, Rita1, Rph3a, Trafd1, Gm42020, Naa25, Tmem120b, Gm43409, Gm42908, Il31, Diablo, Mir7647, Clip1, Gm43797, Ogfod2, ENSMUSG00000085433, Pitpnm2, Dhx37, Tmem132b,
Fzd10os, Fzd10, Nipsnap2, Psph, Nupr2, Gusb, Auts2, ENSMUSG00000088123, ENSMUSG00000106172, ENSMUSG00000084729, ENSMUSG00000072576, Clip2, Gm42884, Lat2, ENSMUSG00000072573, Gm50474, Cldn3, Wbscr25, Vps37d, Fzd9, ENSMUSG00000106913, Ccl26, Gm43091, Prkrip1, Sh2b2,
Gm38082, ENSMUSG00000098131, Mospd3, Nyap1, Pilrb2, Gm43495, Ap4m1, Mcm7, Cnpy4, Taf6, Zfp157, A430033K04Rik, Foxl3, Pdgfa, Adap1, C130050O18Rik, Ints1, Gm43338, Gm42805, ENSMUSG00000105633, ENSMUSG00000105845, Iqce, Brat1, ENSMUSG00000090981, ENSMUSG00000075569,
Ptcd1, Cpsf4, Gtf3a, Lnx2, Polr1d, Cdx2, ENSMUSG00000107037, Mtus2, Gm15721, Ubl3, Gm15409, 2310047D07Rik, Alox5ap, ENSMUSG00000107262, ENSMUSG00000095531, Gm43597, Rnps1-ps, Phf14, Smim30, 1110019D14Rik, D830026I12Rik, Capza2, ENSMUSG00000098567, ENSMUSG00000098767, ENSMUSG00000098874,
Gm26738, Gm26310, Grm8, Snd1, Gm37940, Rbm28, Impdh1, Tspan33, Rncr4, Mest, Lncpint, Gm13848, Gm43154, Gm43293, Exoc4, Cald1, Gm43748, Tbxas1, 8030453O22Rik, Trbv1, Gm38276, Trbv5, Trbv16, Ephb6, Kel,
Or10ac1, Tcaf2, Tcaf1, Or13m2, Zfp786, Zfp783, Atp6v0e2, 1700026J14Rik, Zfp775, AI854703, Gm24348, Gpnmb, Gm6559, Hoxa1, Hotairm1, ENSMUSG00000098537, Hoxa13, 1700094M24Rik, ENSMUSG00000086946, Prr15, 9130019P16Rik, Wipf3, Mturn, Gm28402, Inmt
